# PMC4384327-12859 2014 432 MOESM6 ESM.pdf-3-MAPKAPK5 MAPKAPK5

Organism: Homo sapiens
Source: Enrichr library Rummagene kinases
Set type: gene sets mined from supplementary tables of open-access papers
Resource: https://rummagene.com/

Genes (66):
ACTB, AKT1, AR, ARRB1, ARRB2, BARD1, BRCA2, CALU, CASP6, CCL5, CCT2, CCT5, CCT8, CD14, CDH2, CENPA, COPS6, CSE1L, CSNK2A1, CSNK2A3, DAXX, EDN1, EMD, ERG28, FBL,
FXR2, GNB1, HSPH1, IQCB1, ITPR1, KLK5, LRPAP1, MAP1LC3B, MAP1LC3B2, MAPK1, MAPK8, MCM4, NUDC, NUP107, PARK7, PIK3R3, PLK1, POT1, PRKCB, PRKCD, PROK1, PRPF8, RAD51, RNF10, SF3A2,
SH3GLB1, SMAD3, SMARCC1, SMC3, SNRNP200, SNRPD1, STAM2, STAT3, STK11, TFAP2A, TMPO, TOP2A, TUBA4A, TUBB, USP1, VWF

Study: PMC4384327
